glycerophospholipid biosynthetic process (GO:0046474)
Mus musculus, miEAA, GO Annotations indirect mature

microRNAs (23):
mmu-miR-1195, mmu-miR-1927, mmu-miR-5135, mmu-miR-339-5p, mmu-miR-3103-3p, mmu-miR-804, mmu-miR-1192, mmu-miR-706, mmu-miR-17-5p, mmu-miR-10a-5p, mmu-miR-709, mmu-miR-3089-5p, mmu-miR-1199-5p, mmu-miR-125b-5p, mmu-miR-495-3p, mmu-miR-546, mmu-miR-298-5p, mmu-miR-759, mmu-miR-3082-5p, mmu-miR-10b-5p, mmu-miR-665-3p, mmu-miR-139-5p, mmu-miR-876-5p
